# N-acetylglucosaminyldiphosphodolichol N-acetylglucosaminyltransferase activity

Organism: Canis lupus familiaris
Source: Gene Ontology annotations
Aspect: molecular function
Evidence codes: IEA electronic annotation

Catalysis of the reaction: UDP-N-acetyl-D-glucosamine + N-acetyl-D-glucosaminyl-diphosphodolichol = UDP + N,N''-diacetylchitobiosyldiphosphodolichol.

Genes annotated directly (2):
- A0A8I3PHR6: enables, IEA
- ALG14 (ALG14 UDP-N-acetylglucosaminyltransferase subunit): enables, IEA

Identifier: GO:0004577
Parent terms: is a acetylglucosaminyltransferase activity
